# head kidney

Organism: Danio rerio
Source: FishEnrichr library Anatomy GeneRIF Predicted zscore
Set type: genes predicted for the term from their co-expression with genes already linked to it

Genes (42):
aldh1a2, amh, anln, ar, buc, cc2d2a, cdkl1, cetn4, cldnb, cxcl12a, cyp11a1.1, cyp11a1.2, cyp21a2, dnmt1, epcam, fdx1b, foxc1b, foxi2, foxj1a, gsdf, hmgcs1, hmmr, hnf1ba, ift172, ift57,
kif11, lnx2b, mid1ip1l, myh9a, ndnl2, prdm5, rnf213a, slc26a2, slc26a6l1, slc2a10, smtnl2, spra, stat3, tgfb1a, tp63, urb2, vegfaa
